Transcription factor: MEIS2 (Meis homeobox 2)
Species: Homo sapiens
Database: ChEA3 tissue library, retina
Content: genes co-expressed with the factor in samples of this tissue

Co-expressed genes (300):
ZBTB18, CTDSPL2, PPM1D, TCF12, LHX4, CCNG2, ABCA17P, RALGPS2, FAN1, PUM2, TRIM9, NOL4, OTX2, GSE1, TLE3, NEUROD4, RCOR3, VXN, RCBTB1, CHRNB4, TRAK2, IREB2, UBXN4, RHBDL3, KCNK3,
RASGEF1B, H3-3B, PPP4R3A, MPPED2, PIK3R1, PIAS1, SPG11, TFAMP1, CXXC4, SOX4, PRICKLE2, NKD1, BCLAF1, ZSCAN12, PRDM1, SRRM4, RHOT1, GPM6A, IGDCC4, PAPOLA, MMD2, ZSCAN2, MYEF2, EML4, ZNF491,
CCP110, USP49, TMX1, MTMR10, NEUROD1, ZNF318, GLCCI1, TET3, EPC1, TRMT13, MAP4K3, FABP7, SEMA6D, PPP1R21, ZSCAN29, EEF2K, RP11-437B10.1, SF3B1, SMIM13, SCARB2, JMY, PRP4K, PAPOLG, GRIK3, AMER2,
ARHGEF7, TTC3, DET1, SOS2, UBXN7, DUXAP6, CLK4, FBXO11, NIPAL2, PAG1, NIPAL1, VEZF1, ATF7IP, LRRC37B, STXBP5L, FARP1, GABPB1, PTPRZ1, ATOSA, LEMD1, DCUN1D3, RIMBP2, RXRG, CCDC60, MAML2,
STRADB, VPS13C, KDM3A, TMEM260, GALNT13, AQR, DNMT3A, CCDC82, CERKL, YTHDC1, MSL2, PLD4, KLF12, ARL5C, GRAMD1C, CNOT6L, PRPF39, RP11-143N13.4, MATR3, BACH2, DLL4, FEM1B, INHBB, RBM6, ZNF397,
TBC1D24, ARIH1, MKRN3, TMEM132B, KMT2E, LATS1, SECISBP2, P2RY1, ZNF253, ZNF654, ZFP1, BTAF1, SCN3B, NREP, ZKSCAN2, EPC2, TOX3, RP11-106M3.2, ZNF721, DDX17, RBM25, SLC22A23, B3GLCT, ZNF594, CEP95,
ZNF488, RB1CC1, ARID4A, TAOK1, CCDC181, RFX7, DMXL2, PCNX4, RBBP6, ATG2B, PNISR, SUPT20H, RP11-143N13.3, DYRK2, GTF2I, ZNF83, LCORL, CRACD, DACH1, MARCHF8, TCF4, GUCY1A2, TIA1, KDM5B, ARK2C,
KMT5B, ZC3H11A, TCAF1, SH2D7, EML1, DST, UBE2Q2P2, MBTD1, SNAPC3, EMSY, ZMYM2, PBX1, CELF6, CNOT6, DCTN4, CHD2, ANKRD10, U2SURP, RBM26, SPAST, NYNRIN, NSG2, NCAM1, SRSF5, ZNF737,
MED13L, CRABP2, DHX9, CCNT2, INSM1, CGGBP1, PAXBP1, RBPJ, NSD3, ZSCAN23, SRSF10, NAA16, ZNF532, ZNF609, CLK1, RP11-382A20.3, NLK, RP11-152F13.13, ZNF781, EFCAB7, GPATCH2L, PCGF3, RSRC2, RSPO2, SLAIN1,
ZMYM5, PTBP2, C9orf72, MIB1, EPHA8, KCTD6, SAMTOR, ZC3H14, DCAF8, CREBZF, LRRTM2, LGI4, UHRF2, FAM184A, AKT3, ARID4B, NFYA, ZBTB26, MED13, DDX5, CADPS, STON1, SMC3, PIBF1, PLP1,
COMMD3, SYTL4, RP11-266L9.6, HMG20A, ARHGEF25, FAM184B, SUZ12P1, WDR26, HNRNPU, NPEPPS, NINL, KPNA1, ARL6, TIAM2, SALL3, ZNF184, CELF2, ILDR2, ZNF197, USP3, CNGA3, CLASP2, RP11-174C7.1, CREB1, GOLGA6L9,
HELZ, LHX9, PPP2R5E, IGF1R, THOC1, TARS3, SMAD4, EIF4G2, PARP6, TTLL7, MYO15B, SUPT7L, CMTR1, CTC-523E23.9, AF196972.4, EIF4A2, COG3, CDH2, ARMC8, ABCA1, SHF, MTMR6, ZSCAN26, KLHDC2, TP53BP1
